dependency
Homo sapiens, Harmonizome dataset GeneRIF Biological Term Annotations

Set type: biological term
Association: gene-biological term associations from literature-supported statements describing functions of genes
Measurement: association by literature curation

Genes (56):
FOXO3, SLC34A1, NRAS, KDM6B, MIR200B, MIR155, ERBB2, TNPO3, LDLR, MIR210, FER, ESR2, ETV1, RNF43, NR3C1, SCN1A, CD36, HLA-B, TAPBP, SMAD4, SCARB1, PTK2, PSIP1, TXN, PTPN22,
ITGB4, EPO, MTOR, FOXC2, TFAP2C, ARPC4, XRCC6, RAD51, PIK3CA, MED12, S100A9, MIR200A, MCL1, BCL2, AURKA, EPAS1, NKX2-1, CACNA1H, PTGS2, KDM6A, PLA2G4A, ESR1, SNAI1, SLCO1B1, S100A8,
ERG, RUNX2, PON1, NFE2L2, EGFR, SYK
